Dendritic cell:Spleen
Homo sapiens, Enrichr library CellMarker Augmented 2021

Set type: marker genes of a cell type
Resource: http://biocc.hrbmu.edu.cn/CellMarker/

Genes (101):
ADGRE2, AIF1, AOAH, APOBR, ARHGAP9, BIN2, C1orf162, C5AR1, CCR1, CD180, CD300A, CD300C, CD300LB, CD300LF, CD53, CD84, CD86, CLEC12A, CLEC7A, CR1, CSF2RA, CSF2RB, CSF3R, CTSS, CYBB,
CYTH4, DOK2, DPEP2, EVI2B, FCER1G, FCGR2A, FCGR2B, FCGR2C, FCGR3A, FCN1, FGD2, FGR, FPR1, HAVCR2, HCK, HK3, IGSF6, IL10RA, ITGAL, ITGAM, ITGAX, ITGB2, JAML, LAIR1, LAT2,
LCP2, LILRA1, LILRA2, LILRA5, LILRA6, LILRB1, LILRB2, LILRB3, LILRB4, LRRC25, LST1, LY86, MEFV, MNDA, MPEG1, MS4A14, MS4A6A, MS4A7, MYO1F, NCF1, NCF1B, NCF1C, NCF2, NCF4, NCKAP1L,
NFAM1, P2RY13, PARVG, PIK3R6, PILRA, PLEK, PRAM1, PSTPIP1, PTPRC, RASGRP4, RNASE6, SASH3, SIGLEC10, SIGLEC14, SIGLEC5, SIGLEC7, SIGLEC9, SIRPB1, SLC11A1, SNX20, SPI1, TAGAP, TLR8, TNFRSF1B, TYROBP,
WDFY4
